Phenotype: Abnormal motor neuron morphology
Species: Homo sapiens
Database: Human Phenotype Ontology gene annotations
Description: Any structural anomaly that affects the motor neuron.
Identifier: HP:0002450
Synonyms: Abnormal shape of motor neuron
Parent terms: is a Abnormal neuron morphology
Child terms with annotated genes: Abnormal upper motor neuron morphology (15); Abnormal lower motor neuron morphology (26); Abnormal anterior horn cell morphology (23); Paucity of anterior horn motor neurons (1); Motor neuron atrophy (70)

Genes with this phenotype in their diseases (3):
- HNRNPA1 (heterogeneous nuclear ribonucleoprotein A1): Inclusion body myopathy with Paget disease of bone and frontotemporal dementia (ORPHA:52430, occasional)
- HNRNPA2B1 (heterogeneous nuclear ribonucleoprotein A2/B1): Inclusion body myopathy with Paget disease of bone and frontotemporal dementia (ORPHA:52430, occasional)
- VCP (valosin containing protein): Inclusion body myopathy with Paget disease of bone and frontotemporal dementia (ORPHA:52430, occasional)

Further genes annotated to more specific terms (80):
TMEM106B, ASAH1, EXOSC3, SPG7, ALS2, TFG, PFN1, SORD, PNPLA6, GLE1, FIG4, ATXN3, TAF15, TRPM7, FUS, SMN2, VPS13D, GRN, UBQLN2, IGHMBP2, TARDBP, C19orf12, GNE, ATXN2, MATR3,
PRPH, GLT8D1, CPLANE1, SIGMAR1, TUBA4A, C9orf72, SPTLC1, TRMT2B, CCNF, NEK1, UBA1, VPS41, ANXA11, CFAP410, CEP126, ALDH18A1, UNC13A, TREM2, ANG, VAPB, GBE1, OPTN, CHCHD10, ERLIN1, MAPT,
ERLIN2, PRKAR1B, NEFH, SMN1, KIF5A, VRK1, CYLD, WSB2, RBM28, SPTLC2, SETX, SQSTM1, DAO, DCTN1, TIA1, SOD1, AGTPBP1, SLC25A46, CHMP2B, LRP12, EXOSC8, ATP13A2, ERBB4, PLEKHG5, EXOSC9,
TBK1, TYROBP, PSEN1, SPG11, SYNE1
